GO term: L-glutamate dehydrogenase (NADP+) activity
Species: Drosophila melanogaster
Database: Gene Ontology annotations
Description: Catalysis of the reaction: L-glutamate + NADP+ + H2O = 2-oxoglutarate + NH4+ + NADPH + H+.
Identifier: GO:0004354
Parent terms: is a L-glutamate dehydrogenase [NAD(P)+] activity
Aspect: molecular function
Evidence codes: IDA direct assay; IEA electronic annotation

Genes annotated directly (1):
- Gdh (Glutamate dehydrogenase): enables, IDA PMID:38739777; IDA PMID:4384995; IEA
